Organism: Homo sapiens
Source: ChEA3 tissue library, urinary
Content: genes co-expressed with the factor in samples of this tissue

Co-expressed genes (300):
ZNF568, ZNF268, ZNF264, ZNF426, ZNF562, ZNF225, SCAI, ZNF37BP, ZNF549, ZNF506, SFT2D2, ZNF546, CEP43, ZNF26, HELB, GK5, ZNF788P, ZNF470, POU5F2, CSPG4P12, ZNF429, AP4S1, ZNF493, ZNF814, ZNF100,
ZNF8, PPIP5K2, ZNF605, C12orf76, PDE6A, GPALPP1, ZNF793, RP11-111M22.2, ZBTB37, ZNF660, SLC35A3, ZNF844, ZNF519, SERPINA10, CTD-2554C21.2, HNRNPA1P54, CCDC125, MLANA, ANGEL2, KCNB1, POC1B, ALG11, CTCFL, ZNF780B, ZNF555,
PIK3C3, S100PBP, USP8, KPNA5, KIAA1328, NOPCHAP1, ZNF780A, TMEM182, CDKL5, DLEU1, ZNF273, ZNF224, ZNF37A, CLN5, ZNF726, OLA1P3, CCDC30, WHAMMP2, ZNF347, ZNF765, XPNPEP3, WTIP, TMEM236, ZNF570, RPAP2,
ARL17B, ICE2, ZNF708, ODF2L, ZNF430, CA5B, PUS7L, UGGT2, MBD5, WDPCP, ZNF397, SSBP2, C2orf81, ZNF675, ORC4, CFAP107, FAM241A, FRK, EFHC1, RP11-484L7.2, ZNF774, GALR1, LCLAT1, GPR82, USP33,
N4BP2L2, NEDD4, PCDHGA8, RP11-307A17.2, ZNF234, RP11-169L17.3, ZKSCAN3, BMPR1A, INTU, CYB5R5, FTO, KLRD1, CFLAR, SPATA6L, MTO1, OR7D2, SAG, CCDC122, PARP15, FAM221A, INTS6, ZNF250, KIR3DX1, TCEANC2, ZNF490,
RP11-386I23.1, ZNF320, ARHGAP28, ADAMTSL3, ZNF665, ZNF559, LINS1, ELMOD3, FAM9C, TMEM212, GFOD2, LYRM7, ZNF283, ZNF611, SULT1B1, ABI2, INO80C, ZSCAN30, ZFP82, NUBPL, GLB1L3, FAM186A, AC074141.3, SLC27A5, WHAMMP3,
NHLRC2, ABCC9, NPFFR1, ZNF587, PIAS2, HERC2P9, PXMP4, ZNF674, LCN15, MAPKAPK5, FSIP2, CCDC90B, ZNF677, CNKSR3, SLC24A4, SLC60A2, FAM227A, MIPOL1, MPV17L, ZNF329, ASB3, CYP1A2, ZBTB8B, ZNF451, ABHD18,
TBCK, EFCAB5, ZNF667, ZDHHC15, DELEC1, RP11-10O17.1, ZNF431, OPRD1, ATP9B, TOGARAM2, RP11-124L9.2, AVL9, B4GALNT2, UBN2, KIN, ZNF169, ZC3H8, ZNF790, PAAF1, LRRTM4, LRCH3, ZNF548, DNAL1, RP11-74M13.4, PEAK1,
GSTO2, ZNF619, MYCBPAP, RP11-124L9.1, ZNF829, ZNF891, RP1-76C18.1, FGF13, HOOK3, TIGD1, MGA, ZNF835, CYB5R4, PCDHA4, ZNF621, ATG14, CRYBB2P1, NAIP, SOD2, TRIM13, ZNF714, RNFT2, MYH7B, KCNA7, RFTN2,
FAM228B, L2HGDH, HACE1, C8orf34, DNAJB7, ZNF321P, PDE12, PLEKHD1, ZNF253, EYS, CEP126, DMAC2L, ZNF585A, OPHN1, KIAA2012, TCF23, MOGAT3, TOGARAM1, TTC16, ZNF99, FAM47E, HINFP, ERVW-1, KCNE4, METTL8,
ZNF776, SLC4A8, ZNF571, SLC26A8, GTPBP10, ARSG, ZNF487, CORIN, CYSLTR1, PRDM7, ZNF557, ZFP30, MYLK3, TBC1D8B, CRLF3, ZNF280D, RASEF, ZNF20, STK33, NWD1, REV3L, HERC4, TEX9, NPIPB4, ZC3H11D,
RP5-1000K24.2, THAP6, CATSPERB, RP11-15G8.1, ZNF141, DDHD1, BCL2L14, RPS6KA5, DNAJC24, RP11-226E21.4, PCDHB1, DNAJC10, NXNL2, RSKR, CATSPER2, ZNF285, GDAP2, PCDHA9, PPP5D1P, STK31, FRRS1L, SMG1, SNX29P2, ZNF606, ECT2L

Transcription factor: ZFP14 (ZFP14 zinc finger protein)
